Organism: Homo sapiens
Source: ChEA3 tissue library, colon
Content: genes co-expressed with the factor in samples of this tissue

Co-expressed genes (300):
MACROD1 TATDN1 UQCC5 NTHL1 TMEM187 MIX23 ZNF511 NABP2 FAM162A UQCC3 TXN MMEL1 ATP5IF1 GTPBP8 MRPL44 H4C5 GRHL2 GRB7 MIPEP GLRX2 JSRP1 MRPL40 SLIRP RP11-1134I14.2 DNAJC19
RPP25L HSPA9 SSH3 RBBP8NL STOML2 HDAC2 ACOT8 CHCHD3 MRPL11 DMAC1 ERLN OSGEPL1 CHLSN PRKAR1B RPS26 CDK8 PEX14 C10orf95 PHB1 TMEM191A ZNF232 CKS1B ATP6V1E1 CHCHD6 RP1-34B20.21
ABHD13 DUS4L TIMM8A NOL11 TSTD1 MRFAP1L1 NUP62CL PTRH2 C8orf82 HIKESHI AIFM2 SOX30 RAD51B POU2AF3 TMBIM1 RAB40B RHEB RXFP4 SAMD12 CISD1 GAR1 PRRG2 KGD4 TIMM13 IQSEC2
LIN7C ATP5MK GSS UBE2C SLC25A10 OTUB1 MRPL48 ZDHHC13 SEM1 GDF9 FAM174C ADRM1 STK16 ACTN4 INTS4 GJB7 GATB UBL4A PHPT1 C19orf33 H4C8 MTHFD1 TBC1D31 DEGS2 MRPL36
KRT8 OSGIN1 SLC35E2A SEC61G NDC1 PSMD10 KRTCAP3 C2orf76 MRPL13 PLRG1 DPY30 HTATIP2 IP6K2 COX6C CTTN FKBP3 EXOSC3 CTD-2583A14.10 MRPL57 NDUFB6 EEF1E1 LSM3 CEBPG BRME1 SOD1
UQCRH AP1M2 SFT2D1 ATF1 RPL36 ATP23 CWC22 MICOS10 TPM3 SIRT7 PFDN4 CTC-487M23.8 MCAT DCUN1D5 ATP5MJ PBDC1 TIMM8B CARS1 SDAD1 NDUFA12 GTF3C5 PPP1R7 PSMD4 RP11-196G11.1 CYP39A1
DYNLRB1 ZNG1F C11orf98 NDUFS5 SARNP PRSS3 CAMTA1 PIBF1 AK8 MRPL2 TTC17 POLR2I SNRNP40 ACYP1 GTF2E1 PFDN2 RP11-371E8.4 E2F6 ZNF786 FDX1 GARIN5A MAT2B METAP1 KAAG1 ZNF687
POLR2K TSG101 NDUFB10 RPA3 DNAJC17 NDUFAB1 FLAD1 SSBP1 SDHAF4 CHCHD7 NIP7 RIT1 POLR1C CDPF1 RP11-561C5.4 MRPL33 TMEM143 ZNF282 TECR AIMP2 RPP38 H3C8 PDCL3 PSMD2 PEX16
WASH3P RP11-446E24.4 TRMT2B FPGT NHP2 MED19 IFT140 TMEM238 ETFB SBDSP1 ACP1 CHCHD1 ALKBH3 SYAP1 TSLIG1 SPG21 SNX8 NELFCD ANAPC10 ATP5PF AL358852.1 SYT8 KIF22 PHOSPHO2 ACTL6A
ATP5F1C RP11-315D16.2 PMF1-BGLAP FSAF1 HAUS7 PIGF TFB2M GGCT HIBADH GAL3ST1 MRPL22 ELOB ARL6IP6 COA6 CENPS-CORT AKAP7 METTL13 ABCC11 NUDT16L2P DTNBP1 SCEL RP11-475E11.9 RBIS SOCS4 HMGN2P4
MRPL21 SDHAF3 POLR2F C1orf210 HMGN3 SAAL1 C1orf122 RETREG3 MIEN1 PCTP SRP14 BIK TTC9C MICOS13 TMEM18 RAB20 NAA38 H2AC19 CENPM RBKS SNAPC2 COA5 CMTM8 TMEM258 CDC26
METTL5 POLE2 RP11-216L13.17 ABHD14B SLC25A15 SPHK2 TTC33 METTL26 DUSP12 ZNF771 LMAN2L YIPF2 RPL34 RP11-474G23.1 BLOC1S2 C1D GPN3 CDKN2A BCL2L2-PABPN1 SVIP SAMD10 POMP ANXA4 BTD RP4-613B23.5

Transcription factor: MNX1 (motor neuron and pancreas homeobox 1)
